Transcription factor: NKRF (NFKB repressing factor)
Species: Homo sapiens
Database: ChEA3 tissue library, prostate
Content: genes co-expressed with the factor in samples of this tissue

Co-expressed genes (300):
PET117, PSMD12, IPO7, WDR36, LTV1, DNAJA1, EIF2S1, UTP3, PPA1, MAK16, HCCS, CCT6A, NUP153, NIPA2, UTP15, CYCS, POLR3F, PLAA, ZW10, NOL11, CSTF2, NUFIP1, MFAP1, SRPK1, BCCIP,
PSME3, TCP1, CPSF3, PPID, GEMIN5, ZBTB9, UTP18, TSR1, PRELID3B, NOP16, NIP7, YWHAG, JADE3, BZW2, EIF3M, CUL1, CAPRIN1, POLR1B, TRMT10C, TIMM23, VDAC2, RINT1, PSMD1, PSMC1, DHX33,
RARS1, NUDCD1, ZBTB33, RAN, NIFK, FBXO45, CSTF3, USP14, PPAT, DHX9, CCT2, NPM1, TSLIG3A, KIF2A, UBQLN1, FASTKD5, NUP160, ACTL6A, PRPS1P2, API5, TFRC, MCMBP, SET, JPH1, SMG8,
SMNDC1, IGLV5-52, SLC9A6, INTS2, GAR1, ENOPH1, POLR3B, OSBPL11, PIGU, DDX21, MARS2, FAF2, PDSS1, GPN3, CMAS, EIF4G2, STARD7, IPO5, HEATR1, COPS3, ARCN1, PSMG1, PDCD2L, CCT5, AFG2B,
STRAP, VDAC1, OLA1, MAPRE1, WDR43, NUS1, EIF1AX, STK26, ZBTB6, TXLNG, YARS2, EMC7, GRPEL1, TWNK, COX10, YBX1, UTP4, XPO4, KPNA2, PPP2CA, SERBP1, OPA1, NDC1, ATP5F1B, HNRNPM,
POLR2B, TIMM8A, DSG2, XPO7, RB1, HTATSF1, NOP2, NOLC1, LEO1, TAF5, MASTL, UBE2G1, BRIX1, YTHDF1, HSPD1, TFG, PUS7, TSG101, DDX1, E2F3, KIFBP, KLHL11, GLA, MMGT1, DKC1,
RAB5IF, PSMD14, C1QBP, ABCF2, NUP50, ERCC6L, SUPT16H, HNRNPF, POLE3, HAUS6, LARP4, NUP205, CBFB, DLAT, SRSF2, GTPBP4, EIF3J, CDC23, SEH1L, TMX2, TOPBP1, ZFP91, CCT8, IPO11, CCNT1,
WDR75, G3BP1, AHSA1, SELENOI, KANSL2, GDI2, CBX1, SLC25A5, PSMC2, PAK2, TIMM9, LSM12P1, DPM1, ATIC, IPPK, GTF2A2, MTMR1, HSPH1, SENP1, CCNK, TOMM34, GMPS, PPP6C, CDC123, TMEM126A,
ISOC1, CKAP5, EIF2S2, CCDC47, JPT1, CASP3, AGPAT5, DCUN1D5, ETF1, MTMR2, CACYBP, RAD21, TRMT5, ALG8, HDAC2, PELO, PRMT5, ABHD5, EPRS1, HSP90AB1, PALB2, TMEM185B, CSE1L, NOL7, PRPS1,
METAP1, PEX12, INTS13, SLBP, SRP68, MIS12, PWP1, EIF4A1, CFAP298, MRPL58, UBE2A, PTGES3, ARPP19, ATF1, PIGW, TOMM22, KPNA4, DDIAS, RMI1, CEP20, HNRNPAB, ELAVL1, XRCC5, PINX1, CDYL,
WDHD1, CLP1, UBE2K, PANX1, PPIL1, TOMM70, CISD1, DIMT1, COPB1, KARS1, TFB2M, OSBP, EIF5, AIFM1, TSFM, IL17D, GART, NOL10, MIS18A, MRPL3, PAICS, SNRPA1, NXT2, MED21, SUCLA2,
SCML2, DSCC1, APOBEC3B, RPAP3, RCOR1, ZNF41, ISCA1, SMC1A, VPS37A, PSMD11, PSMA3, UBR7, SRSF3, NUP88, ASB7, ZFP1, MIEF1, DDX47, THAP10, IARS1, CAAP1, GTF2E2, EIF4H, PA2G4, GOLGA7
